# growth plate cartilage chondrocyte development

Organism: Homo sapiens
Source: miEAA, miRPathDB GO Biological process mature

microRNAs (1):
- hsa-miR-34c-5p
